Set: Ferredoxin reductase-type FAD-binding domain
Species: Homo sapiens
Database: Harmonizome dataset InterPro Predicted Protein Domain Annotations
Link: https://www.ebi.ac.uk/interpro/entry/IPR017927
Set type: protein domain
Association: protein-protein domain associations by sequence similarity to domain signatures
Measurement: association by computational motif search

Genes (19):
CYB5R1 CYB5R2 CYB5R3 CYB5R4 CYB5R5 CYBB DUOX1 DUOX2 MTRR NDOR1 NOS1 NOS2 NOS3 NOX1 NOX3 NOX4 NOX5 OXNAD1 POR
